15940248-SuppTable3
Homo sapiens, Harmonizome dataset GeneSigDB Published Gene Signatures

Study: PMID:15940248
Link: http://genesigdb.org/genesigdb/signaturedetail.jsp?signatureId=15940248-SuppTable3
Set type: PubMedID
Association: gene-PubMedID associations by PubMedID of publication reporting gene signature
Measurement: association by data aggregation

Genes (59):
OSBPL1A, POLR1C, CNOT2, EFS, GAA, EIF5B, MAX, ERCC6, RBBP6, FBXO21, PHGDH, CLN5, RNF138, IFI16, TMPO, CSE1L, TRAPPC2, TIMM9, PINK1, RPL34, PCMT1, SRSF3, SLC35A2, EIF4E2, TBPL1,
HIC2, LYST, BCS1L, B4GALT7, TREX1, ANP32E, COX15, GOSR2, DDX10, FARP1, U2AF1, VEZF1, PDE3B, AKAP6, STX18, RUVBL2, ING4, RBBP7, NAP1L3, NCOR1, HCFC1, KERA, ALDH1B1, SMARCA4, ARIH2,
NXT1, EML4, ZFP64, TCEA1, RAD23B, PAPOLA, RAD51C, CAPZA2, PDE8A
